Organism: Drosophila melanogaster
Source: FlyEnrichr library GO Biological Process 2018
Set type: genes annotated to a Gene Ontology biological process

Genes (35):
- Abp1 (Actin binding protein 1)
- Ank2 (Ankyrin 2)
- Arfip (Arfaptin)
- Arp2 (Actin-related protein 2)
- Arp3 (Actin-related protein 3)
- cac (cacophony)
- caz (cabeza)
- cpb (capping protein beta)
- dlg1 (discs large 1)
- gbb (glass bottom boat)
- Mad (Mothers against dpp)
- Med (Medea)
- mnb (minibrain)
- nmo (nemo)
- Octbeta2R (Octopamine beta2 receptor)
- Pak (p21-activated kinase)
- Pi3K92E (Phosphatidylinositol 3-kinase 92E)
- Rheb (Ras homolog enriched in brain)
- RhoGAP68F (Rho GTPase activating protein at 68F)
- RhoGAP92B (Rho GTPase activating protein at 92B)
- rictor (rapamycin-insensitive companion of Tor)
- sax (saxophone)
- Sdc (Syndecan)
- Sec8 (Secretory 8)
- simj (simjang)
- Sin1 (SAPK-interacting protein 1)
- Snx16 (Sorting nexin 16)
- spas (spastin)
- stau (staufen)
- Synd (Syndapin)
- tkv (thickveins)
- mTor (mechanistic Target of rapamycin)
- trio (trio)
- Trpml (Transient receptor potential cation channel, mucolipin)
- wit (wishful thinking)

Gene list: positive regulation of neuromuscular junction development (GO:1904398)
